Transcription factor: ISL1 (ISL LIM homeobox 1)
Species: Homo sapiens
Database: ChEA3 tissue library, upper GI
Content: genes co-expressed with the factor in samples of this tissue

Co-expressed genes (300):
TIMM8AP1, TTR, HELT, HINT1P1, RP11-366M4.15, RP11-603J24.7, BP-2168N6.3, ARHGEF39, RPS20P5, RPL23AP89, UCN3, TMIGD1, TSEN15P1, ACSL1, JTBP1, HEPACAM2, RP11-481K16.2, CLUHP4, SIGLEC15, SLC38A8, RP11-170N16.1, NKX2-2, RP11-211A18.1, RPL21P66, DEPP1,
RPL12P25, CCL19, AC019129.1, NEUROD1, RFX6, IGFBPL1, C12orf42, AC006548.19, CTA-242H14.1, BTG2, INSM1, AC105402.3, RP11-438J1.1, GHRL, RP11-69M1.4, C1orf105, HNRNPA1P76, RP11-1070A24.1, PRKCG, BTBD17, SLC35F3, CTD-2267D19.4, ABCC11, GPR160, TSPYL2,
RPL34P33, SPRY2, CFC1, C12orf75, EGF, PROM1, MOCS1, MORF4L1P1, PABPC5, PPP4R4, IP6K2, POU3F2, EGR4, PNPT1P1, RPL39P34, ARX, BMP4, LVRN, VWA5B2, RP11-19N8.2, COL9A1, RP3-520B18.1, ZNF844, NPAS4, ZCCHC3,
MOB1B, RP4-620F22.3, HSPA6, RP11-111F16.2, RNF8, CTD-2666L21.3, TBL1X, CPE, PCDH18, CLCNKA, GPC6, CCNJL, DACH2, SDHAF2, FOXA2, RPS26P15, RPS12, C16orf86, DNAJA4, IGHVII-44-3, SRMP2, JMJD1C, MAP3K4, SSTR3, ASAH1,
ADAM28, RPL24, HSPA1A, RPL7AP73, BHMT, ARMCX2, ATG10, FBXO2, PDE8B, H4C11, EGFEM1P, NFE2L3P1, KRT8P30, MBD4, GPR18, MRM1, RP11-368J21.3, SNAI2, PDE1A, ROBO2, TWIST2, ZNF830, NLGN4X, NPHP4, SERTAD4BP,
FOS, PPP1R1A, NAPEPLD, CNNM1, PRAMEF1, RPL3P4, MSI1, RP1-95L4.4, TCF21, RPLP2, CACHD1, ARHGAP15, RP4-635E18.9, TMEM38A, RPS27, CNGA3, F10, EFCAB7, NBR1, CDH11, TMEM161A, SMPDL3A, PEG10, ATG4C, TMEM119,
RPS20, DNAJC18, PTN, ENY2, CCDC68, MRPL57, BARX1, EFNA5, RPL32, F2R, CCDC77, RAB28, BFSP1, NPAT, RPS2P1, PLIN2, WSB1, H1-1, LRRC17, ZEB2, TRAPPC4, SPCS2, FBXO5, RPL27A, RPS15A,
RPL21P38, RPS25, OTUD6A, HMGN2P17, LAMC3, RPL11, RP11-288H12.3, RP13-580B18.1, NDUFS4, HOXB8, SNAI1, EVL, TCF24, SMC1B, UNC13C, CIROZ, BEX3, ADAT2, RP11-7F18.1, PRKRA, RP3-477M7.5, AP000857.2, RPSAP49, RP11-160H12.3, NIFKP1,
AC002429.5, OR7E129P, RP11-432M8.18, RP3-432I18.1, RPL7AP60, RPL26P31, PMF1, ALDH1A1, RNF7, RAB39A, LDB2, NR2F2, RP3-425C14.6, PRR27, SEC11C, TOX3, VENTXP4, MTND4P30, NDUFAB1, CLU, YTHDC1, ASGR1, RP4-814D15.2, SETP17, RGPD5,
RPL9P8, TYW3, RPS13, HOXB6, AC073410.1, TCEAL9, CETN3, HNRNPCP6, ASB8, HNRNPDL, RPL34, OPRK1, MFAP4, GPR63, PPP1R8, OST4, FTH1P5, H3-3B, DDX18P1, RP11-228G3.1, ATAD5, RCBTB1, ITGA8, CNTN5, GPX7,
AC009060.1, SPATA7, ABCC8, HIC1, HMGB2, TSPAN10, HSPE1, WDR48, RPL30, ECI1, SRRM1, ADCY1, TENT5A, EML5, IRX5, NKTR, VTN, C12orf76, AC011043.1, CTDNEP1, ZNF606, CNTN4, ATF2, TEX22, FGFR4,
SSR4, TMEM176B, RP11-20O24.1, GRB14, CNRIP1, PRMT9, MAGEH1, HSP90B3P, RPL27, SNX22, SP4, SRSF11, HOXA7, RP11-477G18.1, RBP1, SHLD1, NIM1K, AC009245.3, SH3YL1, ACOT4, AK6, MSC, TMEM14C, FBXL7, RP11-187C18.3
